# primary localized cutaneous amyloidosis 2

Organism: Rattus norvegicus
Source: Rat Genome Database disease ontology annotations
Evidence codes: ISO sequence orthology

A primary cutaneous amyloidosis that has material basis in heterozygous mutation in the IL31RA gene on chromosome 5q11.

Genes annotated directly (1):
- Il31ra (interleukin 31 receptor A): ISO from OMIM; ISO from ClinVar PMID:25741868

Identifier: DOID:0080931
Synonyms: IL31RA-RELATED CONDITION; PLCA2
Parent terms: is a primary cutaneous amyloidosis
